# cellular response to iron ion

Organism: Sus scrofa
Source: Gene Ontology annotations
Aspect: biological process
Evidence codes: IEA electronic annotation

Any process that results in a change in state or activity of a cell (in terms of movement, secretion, enzyme production, gene expression, etc.) as a result of an iron ion stimulus.

Genes annotated directly: involved in, IEA (5):
BMP6, HFE, SLC25A39, TF, TFR2

Identifier: GO:0071281
Synonyms: cellular response to iron
Parent terms: is a response to iron ion; is a cellular response to metal ion
